microRNA set: annulate lamellae (GO:0005642)
Species: Mus musculus
Database: miEAA, GO Annotations indirect mature

microRNAs (32):
mmu-miR-582-3p, mmu-miR-150-5p, mmu-miR-3089-5p, mmu-miR-465a-3p, mmu-miR-3097-5p, mmu-miR-301b-3p, mmu-miR-706, mmu-miR-376c-3p, mmu-miR-760-5p, mmu-miR-434-3p, mmu-miR-532-3p, mmu-miR-5127, mmu-miR-343, mmu-miR-129-5p, mmu-miR-211-5p, mmu-miR-124-3p, mmu-miR-5135, mmu-miR-208a-5p, mmu-miR-3070-2-3p, mmu-miR-3070-3p, mmu-miR-26a-5p, mmu-miR-1894-5p, mmu-miR-3060-3p, mmu-miR-465c-3p, mmu-miR-204-5p,
mmu-miR-149-5p, mmu-miR-1199-5p, mmu-miR-1195, mmu-miR-665-3p, mmu-miR-320-3p, mmu-miR-17-5p, mmu-miR-465b-3p
